# WARFARIN

Organism: Homo sapiens
Source: DGIdb

Targets (32):
- ALB (albumin): DTC
- ASPH (aspartate beta-hydroxylase): PharmGKB
- BGLAP (bone gamma-carboxyglutamate protein): NCI
- CRP (C-reactive protein): PharmGKB
- CYP2C18 (cytochrome P450 family 2 subfamily C member 18): PharmGKB
- CYP2C9 (cytochrome P450 family 2 subfamily C member 9): FDA, NCI
- CYP3A5 (cytochrome P450 family 3 subfamily A member 5): PharmGKB
- CYP3A7 (cytochrome P450 family 3 subfamily A member 7): NCI
- DDHD1 (DDHD domain containing 1): PharmGKB
- DNMT3A (DNA methyltransferase 3 alpha): PharmGKB
- EPHA7 (EPH receptor A7): PharmGKB
- FGFBP2 (fibroblast growth factor binding protein 2): PharmGKB
- FMO2 (flavin containing dimethylaniline monoxygenase 2): PharmGKB
- GAS6 (growth arrest specific 6): NCI
- HNF4A (hepatocyte nuclear factor 4 alpha): PharmGKB
- LRP1 (LDL receptor related protein 1): PharmGKB
- MTHFR (methylenetetrahydrofolate reductase): NCI
- MYC (MYC proto-oncogene, bHLH transcription factor): PharmGKB
- NEDD4 (NEDD4 E3 ubiquitin protein ligase): PharmGKB
- PROC (protein C, inactivator of coagulation factors Va and VIIIa): FDA
- PROS1 (protein S): FDA, PharmGKB
- PRSS53 (serine protease 53): PharmGKB
- SLC15A2 (solute carrier family 15 member 2): PharmGKB
- SLCO1B1 (solute carrier organic anion transporter family member 1B1): PharmGKB
- SLCO1B3 (solute carrier organic anion transporter family member 1B3): PharmGKB
- STX1B (syntaxin 1B): PharmGKB
- STX4 (syntaxin 4): PharmGKB
- TP53 (tumor protein p53): DTC
- VEGFA (vascular endothelial growth factor A): PharmGKB
- VKORC1 (vitamin K epoxide reductase complex subunit 1): inhibitor; FDA, GuideToPharmacology, TEND, TTD, TdgClinicalTrial
- VKORC1L1 (vitamin K epoxide reductase complex subunit 1L1): PharmGKB, TEND, TdgClinicalTrial
- VWF (von Willebrand factor): NCI
